Organism: Drosophila melanogaster
Source: FlyBase gene groups

Astacins (AST) (13):
- CG10280 (uncharacterized protein)
- CG11865 (uncharacterized protein)
- CG15253 (uncharacterized protein)
- CG15254 (uncharacterized protein)
- CG15255 (uncharacterized protein)
- CG5715 (uncharacterized protein)
- CG6696 (uncharacterized protein)
- CG6763 (uncharacterized protein)
- CG6974 (uncharacterized protein)
- CG7631 (uncharacterized protein)
- Semp1 (Seminal metalloprotease-1)
- tld (tolloid)
- tok (tolkin)

M8 metalloendopeptidases (M8P) (1):
- Invadolysin (invadolysin)

Matrix metalloproteases (MMP) (2):
Mmp1, Mmp2

Adam metalloproteases (ADAM) (4):
- Meltrin (meltrin)
- kuz (kuzbanian)
- Kul (Kuzbanian-like)
- Tace (tace)

Adam with thrombospondin motif (ADAMTS) (4):
AdamTS-A, AdamTS-B, sona, stl

Gene group: Metzincins (MET)
Identifier: FBgg0000475
Parent terms: subgroup of Metallopeptidases (MPEPT)
Child terms with annotated genes: Astacins (AST) (13); M8 metalloendopeptidases (M8P) (1); Matrix metalloproteases (MMP) (2); Adam metalloproteases (ADAM) (4); Adam with thrombospondin motif (ADAMTS) (4)
